Organism: Mus musculus
Source: miEAA, GO Annotations indirect mature

microRNAs (31):
- mmu-miR-1195
- mmu-miR-1199-5p
- mmu-miR-136-5p
- mmu-miR-139-5p
- mmu-miR-15a-5p
- mmu-miR-17-5p
- mmu-miR-223-3p
- mmu-miR-24-3p
- mmu-miR-26a-5p
- mmu-miR-298-5p
- mmu-miR-301b-3p
- mmu-miR-3082-5p
- mmu-miR-3089-5p
- mmu-miR-324-3p
- mmu-miR-331-3p
- mmu-miR-340-5p
- mmu-miR-34b-5p
- mmu-miR-362-5p
- mmu-miR-425-5p
- mmu-miR-490-3p
- mmu-miR-5119
- mmu-miR-5134-5p
- mmu-miR-5135
- mmu-miR-665-3p
- mmu-miR-706
- mmu-miR-709
- mmu-miR-758-3p
- mmu-miR-759
- mmu-miR-7b-5p
- mmu-miR-804
- mmu-miR-873a-5p

microRNA set: disulfide oxidoreductase activity (GO:0015036)
